Organism: Mus musculus
Source: miEAA, GO Annotations indirect mature

microRNAs (93):
mmu-miR-297a-5p, mmu-miR-5116, mmu-miR-541-5p, mmu-miR-466i-3p, mmu-miR-5101, mmu-miR-381-3p, mmu-miR-301b-3p, mmu-miR-683, mmu-miR-30d-5p, mmu-miR-30c-5p, mmu-miR-136-5p, mmu-miR-758-3p, mmu-miR-1971, mmu-miR-344d-3p, mmu-miR-125a-5p, mmu-miR-15a-5p, mmu-miR-5125, mmu-miR-22-3p, mmu-miR-489-3p, mmu-miR-294-3p, mmu-miR-105, mmu-miR-3110-5p, mmu-miR-320-3p, mmu-miR-302d-3p, mmu-miR-1981-5p,
mmu-miR-466b-3p, mmu-miR-200c-3p, mmu-miR-344e-3p, mmu-miR-295-3p, mmu-miR-329-3p, mmu-miR-128-3p, mmu-miR-466c-3p, mmu-miR-384-5p, mmu-miR-30a-5p, mmu-miR-665-3p, mmu-miR-5098, mmu-miR-24-3p, mmu-miR-450b-5p, mmu-miR-539-5p, mmu-miR-149-5p, mmu-miR-7b-5p, mmu-miR-223-3p, mmu-miR-34b-5p, mmu-miR-208a-5p, mmu-miR-3097-5p, mmu-miR-1897-5p, mmu-miR-17-5p, mmu-miR-429-3p, mmu-miR-302b-3p, mmu-miR-362-5p,
mmu-miR-1264-3p, mmu-miR-302a-3p, mmu-miR-30e-5p, mmu-miR-1192, mmu-miR-200b-3p, mmu-miR-5127, mmu-miR-181a-5p, mmu-miR-466f-3p, mmu-miR-543-3p, mmu-miR-495-3p, mmu-miR-3095-5p, mmu-miR-190a-5p, mmu-miR-9-5p, mmu-miR-466p-3p, mmu-let-7b-5p, mmu-miR-126a-5p, mmu-miR-878-3p, mmu-miR-425-5p, mmu-miR-3065-5p, mmu-miR-150-5p, mmu-miR-30b-5p, mmu-miR-155-5p, mmu-miR-129-5p, mmu-miR-26a-5p, mmu-miR-466l-3p,
mmu-miR-467h, mmu-miR-291a-3p, mmu-miR-33-5p, mmu-miR-3062-5p, mmu-miR-467b-5p, mmu-miR-132-3p, mmu-miR-410-3p, mmu-miR-324-3p, mmu-miR-467e-5p, mmu-miR-362-3p, mmu-miR-217-5p, mmu-miR-742-3p, mmu-miR-3101-5p, mmu-miR-539-3p, mmu-miR-181b-5p, mmu-miR-342-3p, mmu-miR-340-5p, mmu-miR-3074-1-3p

microRNA set: methylated histone binding (GO:0035064)
